Organism: Homo sapiens
Source: Enrichr library Rare Diseases AutoRIF Gene Lists
Set type: genes associated with a disease
Resource: https://amp.pharm.mssm.edu/geneshot/

Genes (155):
ABCB1, ABCC1, ABCC4, ABCG2, ABO, ACP3, AFP, AGA, AIDA, AJAP1, ALOX15, ANG, APC, APOE, APP, AQP1, AQP4, ARL4A, ASL, ATP5F1B, BAX, BCLAF1, BCOR, BTRC, C2,
C3, C5, C6, CA2, CAPN3, CASP8, CAST, CCL20, CCL5, CD34, CD4, CD44, CD99, CDH1, CDKN1A, CDKN2A, CDKN2B, CEACAM5, CFLAR, COL14A1, CPE, CXCL1, CXCL10, CXCL11, CXCL12,
CXCL2, CXCL3, DAPK1, DICER1, DONSON, DROSHA, E2F1, EFS, EMB, EPCAM, ERBB3, FHIT, FMR1, GAN, GARS1, GFAP, GGT6, GPI, GTPBP2, HTR2C, IDE, IGF1R, IL6, IL6ST, IL7,
IVD, KCNJ1, KRT5, KY, LAMB1, MARCO, MBP, MDM2, MGMT, MIB1, MKI67, MYBBP1A, MYC, NCAM1, NF2, NKX2-1, NOTCH3, NSF, OAT, OSCAR, OTX2, PARP1, PCNA, PDGFRB, PDPN,
PELP1, PML, POLE, POLH, POMC, PRB1, PSCA, RARB, RASSF1, RB1, RBFOX1, RBL1, REN, RIOX2, RPS27A, RSPH9, S100P, SERPINB2, SFN, SHBG, SIRPA, SLC23A1, SLC23A2, SLC2A1, SMARCA1,
SMARCA2, SMARCA4, SMARCB1, SMTNL2, SOX10, SOX2, SPNS2, SRI, STK11, SYT1, TERT, TGFB1, TIMP3, TLR1, TLR2, TLR4, TLR6, TNF, TNFRSF10C, TNFRSF10D, TNFSF10, TP53, TRPM3, TTR, TWIST1,
VEGFA, VHL, WIF1, YWHAB, ZMYND10

Gene list: Choroid plexus papilloma
